Organism: Mus musculus
Source: miEAA, NPInter mature

microRNAs (1):
- mmu-miR-324-5p

microRNA set: Tmbim4
